Nucleus pulposus progenitor cell, Intervertebral disc
Homo sapiens, CellMarker 2.0

Papers: Spatially defined single-cell transcriptional profiling characterizes diverse chondrocyte subtypes and nucleus pulposus progenitors in human intervertebral discs. Bone research 2021 (PMID 34400611)
Tissue: Intervertebral disc
Condition: normal

Marker genes (3):
- PDGFRA (platelet derived growth factor receptor alpha): experiment (PMID 34400611)
- IGF1 (insulin like growth factor 1): experiment (PMID 34400611)
- PRRX1 (paired related homeobox 1): experiment (PMID 34400611)
